X-linked mutilating palmoplantar keratoderma with periorificial keratotic plaques
Homo sapiens, Alliance of Genome Resources disease annotations

A mutilating palmoplantar keratoderma with periorificial keratotic plaques that has material basis in hemizygous mutation in the MBTPS2 gene on chromosome Xp22.12.

Identifier: DOID:0112012
Synonyms: OLMSX; PPKMX; X-linked Olmsted syndrome
Parent terms: is a X-linked recessive disease; is a mutilating palmoplantar keratoderma with periorificial keratotic plaques
Evidence codes: IAGP association of genotype and phenotype

Associated genes (1):
- MBTPS2 (membrane bound transcription factor peptidase, site 2): implicated, IAGP
